# CDK4 human kinase ARCHS4 coexpression

Organism: Homo sapiens
Source: Enrichr library ARCHS4 Kinases Coexp
Set type: genes whose expression correlates most with the named gene across public RNA-seq samples
Resource: http://amp.pharm.mssm.edu/archs4

Genes (299):
ABCF2, ADISSP, ADRM1, AHCY, AK2, ALDH18A1, ALYREF, AP2M1, AP2S1, APEX1, ARCN1, ARMC6, ATAD3A, ATIC, ATP5F1B, AURKAIP1, AVIL, B4GALNT1, BANF1, BOP1, BSG, BTF3, C1QBP, CAD, CALM1P2,
CBX2, CCDC124, CCDC86, CCND1, CCT2, CCT3, CCT4, CCT5, CCT6A, CCT7, CDC20, CDC25A, CDC45, CDC6, CDCA4, CDCA5, CDK16, CDK2, CDT1, CENPO, CFL1, CHAF1A, CHCHD2, CRTAP, CSE1L,
CTPS1, CTU2, CYC1, DCTN2, DCTPP1, DDOST, DDX54, DDX56, DHFR, DHX9, DNAJC9, DTYMK, DYNC2I2, E2F1, EBNA1BP2, EEF1G, EFTUD2, EIF3B, EIF3C, EIF3G, EIF3I, EIF4A3, EIF4EBP1, EIF4G1, EIF4H,
EIF5A, EIF6, EMD, ENO1, EXO1, FANCG, FANCI, FARSA, FEN1, FKBP1A, FKBP4, FMC1-LUC7L2, FOXM1, FSCN1, GANAB, GAPDH, GART, GEMIN4, GET3, GLI1, GPS1, GRWD1, H2AX, HDGF, HMGA1,
HNRNPAB, HNRNPC, HNRNPF, HNRNPM, HSPA9, HSPD1, IFRD2, ILF3, IMPDH2, INCENP, IPO4, IRAK1, JPT2, KCNF1, KHSRP, KIF22, KIF4A, KIFC1, KPNB1, LMNB1, LMNB2, LOC102724560, LSM4, MARS1, MAZ,
MCM2, MCM3, MCM4, MCM5, MCM6, MCM7, MDH2, MDM2, METTL1, MRPL11, MRPL12, MRPL28, MRPL37, MRPL4, MRPS2, MRPS34, MRTO4, MTHFD1, MYBBP1A, MYBL2, NACC1, NCAPD2, NCAPG2, NELFCD, NHP2,
NME1, NME1-NME2, NME2, NME4, NOC2L, NOLC1, NONO, NOP14, NPM3, NT5DC2, NUDC, NUP107, NUP188, NUP205, ODC1, OS9, PA2G4, PAICS, PARP1, PCNA, PDAP1, PDIA4, PDIA6, PES1, PFKP,
PGAM1, PHB1, PHB2, PHGDH, PHLDB1, PKM, PKMYT1, PLK1, POC1A, POLA2, POLD1, POLD2, POLR2E, PPIA, PPM1G, PPP1R14B, PPP4C, PPP5C, PRELID1, PRMT1, PRMT5, PRPF19, PRPS1, PSMA7, PSMC3,
PSMD2, PSMD3, PSME3, PSMG1, PTBP1, PUF60, PYCR1, RAB34, RALY, RAN, RANBP1, RAVER1, RBBP7, RBM42, RCC1, RCC2, RECQL4, RFC2, RNASEH2A, RNF40, RPA1, RPL29, RPL8, RPLP0, RPN1,
RPS2, RPS2P5, RPSA, RRM2, RRP1B, RRP9, RUVBL1, SAE1, SENP3, SF3B2, SF3B3, SF3B4, SHMT2, SIGMAR1, SLC1A5, SLC25A10, SLC25A3, SLC25A6, SLC29A1, SLC39A1, SLC4A2, SMARCB1, SMPD4, SND1, SNRPA,
SNRPB, SPINDOC, SRM, SRRT, SRSF1, SRSF9, SSRP1, STIP1, STOML2, SZRD1, TAF6, TBL3, TCF19, TCOF1, TFDP1, THOP1, TIMELESS, TK1, TOMM40, TPX2, TRAF7, TRAP1, TRIM28, TRIP13, TRIP6,
TSPAN31, TTLL12, TUBA1B, TUBB, TUBG1, TUFM, TYMS, U2AF2, UBA1, UBE2S, UNG, URB2, USP5, VARS1, VCP, WDR46, WDR5, WDR77, XPO5, XPOT, XRCC6, YARS1, YKT6, ZWINT
